# sphingosine-1-phosphate receptor signaling pathway

Organism: Arabidopsis thaliana
Source: Gene Ontology annotations
Aspect: biological process
Evidence codes: IMP mutant phenotype

A G protein-coupled receptor signaling pathway initiated by sphingosine-1-phosphate binding to its receptor on the surface of a cell, and ending with the regulation of a downstream cellular process, e.g. transcription.

Genes annotated directly (1):
- GP ALPHA 1 (G protein alpha subunit 1): acts upstream of or within, IMP PMID:12789341

Identifier: GO:0003376
Synonyms: S1P receptor signaling pathway; S1P-activated G-protein coupled receptor signaling pathway; S1P-activated GPCR signaling pathway; S1P-stimulated signal transduction pathway
Parent terms: is a G protein-coupled receptor signaling pathway; is a sphingolipid mediated signaling pathway
